Set: Melanoma A-375 BTO:0002806 DEWinfluence 30s
Species: Homo sapiens
Database: Enrichr library ProteomicsDB 2020
Set type: proteins with high abundance in a cell line or tissue by mass spectrometry
Resource: https://www.proteomicsdb.org/

Genes (170):
TTC21B, EVI5, XIRP2, SCAMP3, UBE2N, CSPG4, TBX3, PJA2, UGT8, COX6A1, SEC61G, S100A1, PXN, STRA6, ITGB8, CABP7, THEM4, ACTG1, PHC2, CA9, TNRC18, MAVS, PHF12, LOXL4, SH3PXD2A,
REST, RPS15, FMNL3, CAPNS1, SH3BGRL3, GTF2H5, TNRC6C, RPLP2, SSH1, SOX10, LMTK2, CDK2AP1, CRCP, SNRPE, AHDC1, GNAO1, CBX8, AMACR, KCNN4, MELTF, PSMD14, SPATS2L, TUBB3, MAGEA4, AMOTL1,
COL4A2, MTAP, SIK2, BCOR, NDEL1, NPM1, CSPP1, CAPN5, HAPLN1, R3HDM4, BARD1, PRKCSH, RPP25, ARHGEF11, C1QBP, MANSC1, TOMM22, BPNT2, FCER1G, YIPF2, RPLP1, AHR, CNIH4, PRKD1, CASZ1,
PDLIM3, RNF121, CAPS, NES, ERO1B, S100B, ACY1, SLC20A1, STARD13, PABPN1, MED7, PLXNA2, KDM6A, SAP130, LPCAT2, LARP6, SNX14, PDE1C, AKT3, PRAF2, SPRY4, IFT81, SENP6, GPAT3, SVIL,
MANSC4, SOD3, GTF2IRD1, SERBP1, CBFA2T2, PAFAH1B2, EPC1, NAF1, USP40, UBXN6, LATS1, CADM4, TRERF1, UROD, HDGF, UQCRFS1, ARHGAP39, H1-2, PYGB, RGL2, DAP, ZBTB2, PPP1R35, DHPS, ADAT1,
TPCN1, GDAP1, GEMIN7, MOCOS, ALDH1A3, DYNLL1, LMNA, ELOVL1, RPS19, EIF4EBP1, PLOD1, FBXO11, DPY30, WNK4, TOMM6, SLC26A2, OSBPL10, PPM1G, INPP5F, CA5B, BSCL2, TOMM7, POLI, SREBF2, UBQLN1,
SLC5A3, DNAJC6, RBMX, FOXJ3, PLOD3, RELL1, NUCKS1, RNF5, HNRNPK, FAAP100, GNAS, TCF7L2, HPCAL1, HMGA1, SLC4A7, PHF21A, MT2A, SYNM, LYST, QDPR
